Organism: Homo sapiens
Source: miEAA, miRPathDB GO Biological process mature

microRNAs (1):
- hsa-miR-153-3p

microRNA set: synaptic transmission dopaminergic
